Organism: Caenorhabditis elegans
Source: WormBase development annotations

Genes expressed at this stage: WBPaper00040986 (100):
eef-1A.1, dmd-4, dpy-31, die-1, hlh-16, saeg-2, nhr-23, nhr-25, zip-8, ceh-41, hlh-26, mir-57, ref-1, unc-130, mab-5, ges-1, hmg-1.2, lgmn-1, nhr-2, lin-1, elt-2, moe-3, lin-11, mep-1, cnd-1,
lin-26, sdz-38, hlh-1, lsy-27, mel-28, gadr-1, C25D7.10, pgp-2, alr-1, tbx-8, dhhc-10, ceh-6, nhr-69, vab-7, nhr-49, tbx-35, fkh-4, glp-1, ceh-32, C50F7.5, dsl-1, lin-32, F16B12.6, F21D5.9, tbx-9,
elt-6, dpl-1, B0310.2, pal-1, T22C8.3, pros-1, tps-2, rbm-26, tlp-1, sup-37, rad-54.L2, tbx-37, pgp-3, lir-2, attf-4, ceh-16, myrf-2, ceh-36, tbx-11, nhr-79, mnm-2, attf-2, sma-9, swsn-7, egl-5,
nhr-68, nob-1, ama-1, sdz-28, eor-1, egl-27, pha-4, nhr-171, nfyb-1, cep-1, zip-9, cdc-5L, tbx-38, isw-1, R144.3, nhr-67, ceh-21, madf-10, ceh-43, hnd-1, pbrm-1, elt-1, ref-2, lin-13, lin-39

Life stage: 240 min post first-cleavage Ce
The time period encompassing the 240th minute post first cleavage at 20 Centigrade with respect to Sulston's lineage tree.
Identifier: WBls:0000351
Parent terms: is a occurrent; is a C. elegans life stage occurring during gastrulation; part of gastrulating embryo Ce
